Organism: Homo sapiens
Source: MSigDB 2026.2.Hs, GO biological process

Members (18):
- ASCC2 (activating signal cointegrator 1 complex subunit 2)
- ASCC3 (activating signal cointegrator 1 complex subunit 3)
- CUL2 (cullin 2)
- ELOB (elongin B)
- ELOC (elongin C)
- KLHDC10 (kelch domain containing 10)
- LTN1 (listerin E3 ubiquitin protein ligase 1)
- NEMF (nuclear export mediator factor)
- NPLOC4 (NPL4 homolog, ubiquitin recognition factor)
- RBX1 (ring-box 1)
- RIOK3 (RIO kinase 3)
- RNF10 (ring finger protein 10)
- TCF25 (TCF25 ribosome quality control complex subunit)
- TRIP4 (thyroid hormone receptor interactor 4)
- UFD1 (ubiquitin recognition factor in ER associated degradation 1)
- VCP (valosin containing protein)
- ZNF574 (zinc finger protein 574)
- ZNF598 (zinc finger protein 598, E3 ubiquitin ligase)

Gene list: GOBP_RIBOSOME_ASSOCIATED_UBIQUITIN_DEPENDENT_PROTEIN_CATABOLIC_PROCESS
ribosome-associated ubiquitin-dependent protein catabolic process
Exact source: GO:1990116
